# alpha-amino-3-hydroxy-5-methyl-4-isoxazolepropionic acid selective glutamate receptor complex

Organism: Homo sapiens
Source: Harmonizome dataset COMPARTMENTS Text-mining Protein Localization Evidence Scores
Set type: cellular component
Association: protein-cellular component associations from automated text-mining of biomedical literature
Measurement: association by text-mining

An assembly of four or five subunits which form a structure with an extracellular N-terminus and a large loop that together form the ligand binding domain. The C-terminus is intracellular. The ionotropic glutamate receptor complex itself acts as a ligand gated ion channel; on binding glutamate, charged ions pass through a channel in the center of the receptor complex. The AMPA receptors mediate fast synaptic transmission in the CNS and are composed of subunits GluR1-4, products from separate genes. These subunits have an extracellular N-terminus and an intracellular C-terminus. (Gene Ontology, GO_0032281)

Genes (10):
GRIA1 GRIA4 ST6GALNAC5 GRIK1 GRIA2 GRIN2C GRIP1 CA4 GRM1 GRIN2A
